Phenotype: Osteosarcoma
Organism: Homo sapiens
Source: Human Phenotype Ontology gene annotations
A malignant bone tumor that usually develops during adolescence and usually affects the long bones including the tibia, femur, and humerus. The typical symptoms of osteosarcoma comprise bone pain, fracture, limitation of motion, and tenderness or swelling at the site of the tumor.
Identifier: HP:0002669
Synonyms: Bone cell cancer; Osteogenic sarcoma
Parent terms: is a Neoplasm of the skeletal system; is a Sarcoma

Genes with this phenotype in their diseases (38):
- RPL9 (ribosomal protein L9): Diamond-Blackfan anemia (ORPHA:124, very rare)
- RPS15A (ribosomal protein S15a): Diamond-Blackfan anemia (ORPHA:124, very rare)
- RPS26 (ribosomal protein S26): Diamond-Blackfan anemia (ORPHA:124, very rare)
- ADA2 (adenosine deaminase 2): Diamond-Blackfan anemia (ORPHA:124, very rare)
- RB1 (RB transcriptional corepressor 1): hereditary retinoblastoma (OMIM:180200); osteosarcoma (OMIM:259500)
- TSR2 (TSR2 ribosome maturation factor): Diamond-Blackfan anemia (ORPHA:124, very rare)
- RPS19 (ribosomal protein S19): Diamond-Blackfan anemia (ORPHA:124, very rare); Diamond-Blackfan anemia 1 (OMIM:105650)
- MTAP (methylthioadenosine phosphorylase): diaphyseal medullary stenosis-bone malignancy syndrome (OMIM:112250)
- RPL18 (ribosomal protein L18): Diamond-Blackfan anemia (ORPHA:124, very rare)
- HEATR3 (HEAT repeat containing 3): Diamond-Blackfan anemia 21 (OMIM:620072, 1/6); Diamond-Blackfan anemia (ORPHA:124, very rare)
- RPL31 (ribosomal protein L31): Diamond-Blackfan anemia (ORPHA:124, very rare)
- RPL11 (ribosomal protein L11): Diamond-Blackfan anemia (ORPHA:124, very rare)
- SQSTM1 (sequestosome 1): Paget disease of bone 3 (OMIM:167250)
- RPS20 (ribosomal protein S20): Diamond-Blackfan anemia (ORPHA:124, very rare)
- MDM2 (MDM2 proto-oncogene): Li-Fraumeni syndrome (ORPHA:524, occasional)
- RECQL4 (RecQ like helicase 4): Rothmund-Thomson syndrome type 2 (OMIM:268400, 13/41); Baller-Gerold syndrome (ORPHA:1225, occasional); Rothmund-Thomson syndrome type 2 (ORPHA:221016, occasional)
- RPL5 (ribosomal protein L5): Diamond-Blackfan anemia (ORPHA:124, very rare)
- GATA1 (GATA binding protein 1): Diamond-Blackfan anemia (ORPHA:124, very rare)
- RPL26 (ribosomal protein L26): Diamond-Blackfan anemia (ORPHA:124, very rare)
- WRN (WRN RecQ like helicase): Werner syndrome (OMIM:277700, 10/12)
- RPL35A (ribosomal protein L35a): Diamond-Blackfan anemia (ORPHA:124, very rare)
- ANAPC1 (anaphase promoting complex subunit 1): Rothmund-Thomson syndrome type 1 (ORPHA:221008, very rare)
- RPS7 (ribosomal protein S7): Diamond-Blackfan anemia (ORPHA:124, very rare)
- RPL15 (ribosomal protein L15): Diamond-Blackfan anemia (ORPHA:124, very rare)
- RPS28 (ribosomal protein S28): Diamond-Blackfan anemia (ORPHA:124, very rare)
- CST3 (cystatin C): autosomal dominant adult-onset leukodystrophy without amyloid angiopathy (OMIM:621214, 1/1)
- RPL8 (ribosomal protein L8): Diamond-Blackfan anemia (ORPHA:124, very rare)
- RPS29 (ribosomal protein S29): Diamond-Blackfan anemia (ORPHA:124, very rare)
- LMNA (lamin A/C): Atypical Werner syndrome (ORPHA:79474, very frequent)
- RPS24 (ribosomal protein S24): Diamond-Blackfan anemia (ORPHA:124, very rare)
- CDKN2A (cyclin dependent kinase inhibitor 2A): Li-Fraumeni syndrome (ORPHA:524, occasional)
- RPS27 (ribosomal protein S27): Diamond-Blackfan anemia (ORPHA:124, very rare)
- RPL27 (ribosomal protein L27): Diamond-Blackfan anemia (ORPHA:124, very rare)
- RPS10 (ribosomal protein S10): Diamond-Blackfan anemia (ORPHA:124, very rare)
- TP53 (tumor protein p53): Li-Fraumeni syndrome (OMIM:151623); choroid plexus papilloma (OMIM:260500, 1/1); Li-Fraumeni syndrome (ORPHA:524, occasional); 1 more
- CHEK2 (checkpoint kinase 2): Li-Fraumeni syndrome (ORPHA:524, occasional); osteosarcoma (OMIM:259500)
- RPS17 (ribosomal protein S17): Diamond-Blackfan anemia (ORPHA:124, very rare)
- RPL35 (ribosomal protein L35): Diamond-Blackfan anemia (ORPHA:124, very rare)
